# Polymyalgia Rheumatica

Organism: Homo sapiens
Source: Enrichr library DisGeNET
Set type: genes associated with a disease
Resource: https://www.disgenet.org

Genes (20):
TNF STRN3 CXCR4 TRAF6 RBM45 MX1 KLRC4-KLRK1 HLA-DRB1 MBL2 NFKB1 KRT15 WG IL6 MBL3P LOC105369230 CCL5 KLRK1 ICAM1 PTPN22 IFNG
